Organism: Homo sapiens
Source: miEAA, miRPathDB GO Biological process mature

microRNAs (22):
- hsa-miR-106a-5p
- hsa-miR-125a-5p
- hsa-miR-126-3p
- hsa-miR-138-5p
- hsa-miR-143-3p
- hsa-miR-146a-5p
- hsa-miR-146b-5p
- hsa-miR-1471
- hsa-miR-153-3p
- hsa-miR-155-5p
- hsa-miR-17-3p
- hsa-miR-203a-3p
- hsa-miR-205-5p
- hsa-miR-21-5p
- hsa-miR-214-3p
- hsa-miR-223-3p
- hsa-miR-23a-3p
- hsa-miR-33a-5p
- hsa-miR-34a-5p
- hsa-miR-4325
- hsa-miR-451a
- hsa-miR-668-3p

microRNA set: cellular response to molecule of bacterial origin
